Phenotype: resistance to chemicals: decreased (etoposide)
Species: Saccharomyces cerevisiae S288C
Database: Saccharomyces Genome Database phenotype annotations
Parent terms: is a resistance to chemicals: decreased

Genes whose perturbation gives this phenotype (10):
- DDI1 (Ddi1p): null, classical genetics, growth defect relative to wt in a drug permeable multi-transporter mutant; synergistic defect when c PMID:31902667
- MMS4 (Mms4p): null, classical genetics PMID:16751265
- RAD50 (MRX complex DNA-binding subunit): null, classical genetics PMID:12888496
- RAD52 (recombinase RAD52): null, classical genetics PMID:12888496
- RAD54 (DNA-dependent ATPase RAD54): null, classical genetics PMID:12888496
- TDP1 (tyrosyl-DNA phosphodiesterase 1): null, classical genetics PMID:16751265
- TOF1 (Tof1p): null, classical genetics PMID:31805522
- TOP1 (DNA topoisomerase 1): null, classical genetics PMID:16751265
- TOP2 (DNA topoisomerase 2): reduction of function, classical genetics PMID:12888496; reduction of function, classical genetics PMID:18723844
- WSS1 (metalloendopeptidase WSS1): null, classical genetics, growth defect relative to wt in a drug permeable multi-transporter mutant; synergistic defect when c PMID:31902667
